# MARK1 (microtubule affinity regulating kinase 1)

Organism: Homo sapiens
Source: KEA3, NetworKIN library
Content: substrates predicted by NetworKIN

Predicted substrates (14):
ARHGAP10 CDC25C GRIK4 MAP2 MAP4 MARK1 MLF1 SCRN1 STK11 TAOK1 TFAP2C UNC79 USP16 YWHAZ
